Pathway: Lysophosphatidic Acid LPA6 Signalling
Species: Mus musculus
Database: PathWhiz, Enrichment Map gene sets
Identifier: PW064749
Note: members projected from human orthologs

Genes (7):
- Adcy1 (adenylate cyclase 1)
- Akt1 (Akt serine/threonine kinase 1)
- Gnb1 (guanine nucleotide binding protein (G protein), beta 1)
- Gng2 (guanine nucleotide binding protein (G protein), gamma 2)
- Lpar6 (lysophosphatidic acid receptor 6)
- Rock1 (Rho-associated coiled-coil containing protein kinase 1)
- Srf (serum response factor)
